# childhood hypophosphatasia

Organism: Homo sapiens
Source: Rat Genome Database disease ontology annotations
Evidence codes: EXP inferred from experiment; IAGP association of genotype and phenotype; ISS sequence or structural similarity

A hypophosphatasia that has material basis in an autosomal recessive mutation of the ALPL gene on chromosome 1p36.12.

Genes annotated directly (1):
- ALPL (alkaline phosphatase, biomineralization associated): EXP from CTD; IAGP from OMIM; IAGP from ClinVar PMID:10094560; 11 more

Identifier: DOID:0110915
Synonyms: hypophospatasia, childhood
Parent terms: is a hypophosphatasia
